Transcription factor: CDK8 (cyclin dependent kinase 8) (part 2 of 4)
Species: Homo sapiens
Database: TFLink, small- and large-scale evidence

Targets, continued:
MOGAT1, SACM1L, PCYT1A, AVPR1B, TUBG1, CREB3L3, PRRC2C, TLL1, ELAC1, PIPOX, EIF2A, CBX6, COQ9, PTS, PRR11, CWC22, NDE1, HIF1A, CD302, ZNF133, UQCC4, RPAP2, IQCE, AGT, ZNF730,
LGALS7, PTCD3, C18orf21, TBC1D14, CDC14A, PVR, CDK13, ARMC5, LTAP1, KANSL1, ANKRD40CL, CHMP2B, AHCYL2, NR1H2, ZBTB8A, SLC8A2, RNASE4, ADGRV1, NETO2, ZNF570, L3HYPDH, TTC19, PKN3, LRP11, TOP2A,
SLC17A5, STK26, SP100, GPR162, ZNF567, HOMEZ, A2ML1, SLC9A9, EGR3, CETN2, PPP1R3A, SNAPC5, TBC1D10B, POLR2J, RANBP6, IFT22, XPO5, LYST, CXCL1, LRRC25, TPT1, EIF4B, SYS1-DBNDD2, RHOG, SAP30BP,
MAP4K4, RNF208, GREB1, PTPRO, TWIST1, NMD3, MPP7, SCIN, JPH1, CCDC68, TGFB1, FERMT1, EIF3H, PLIN5, KIF4A, PNKD, LYPLA2, SH3BGR, CFAP52, DMXL2, ENKUR, ARSJ, DEGS1, ESYT3, CD83,
TENT4B, RPL36A, LYRM7, WRAP53, TAFAZZIN, MOV10L1, MIMS2, CARD19, NSRP1, GMNN, CCDC7, UNG, NSD1, ACAD11, FKTN, ARPC3, ZNF358, ADRA1A, POLR2K, BLOC1S3, GM2A, RAB40C, MARVELD3, RPRD1B, RNF11,
LILRA5, FCHO1, PAK6, THAP12, TRMU, SGCB, AMDHD2, HRH1, RRP1B, TAL2, MN1, SEC31A, NGRN, PRSS22, CARMIL2, DHX40, FIP1L1, AIMP1, ZNF492, HGD, SRC, ENDOG, NCBP2AS2, CHID1, RCSD1,
LRTM2, CCDC134, ANKRD13A, PIAS3, SRGAP2, FOXL2NB, NECTIN2, DNASE1L1, ZFP37, MAP3K12, MYLK3, COL4A4, ZWILCH, HELZ, ZNF639, IFFO1, CDK9, SPSB4, BOLA3, ZSWIM2, IDE, ADIPOR2, ANKLE2, CD19, ZNF28,
EPB41L4A, CASKIN2, ANAPC16, B4GALT6, CBLL1, S1PR1, RNF122, SLC35G1, ZNF605, PPP1CA, THAP1, FRMPD1, PNPLA3, JMJD8, LTC4S, CNIH2, PDE7A, CRELD2, SOX13, CENPX, IFRD2, SNAP47, IGLL5, RNF181, C1D,
GJA3, ADCK5, S100A2, GGA2, NDUFAF7, UBR2, COMMD10, GCC2, HECA, FBXO38, ALMS1, UQCC2, CSDE1, C18orf54, MCM3AP, DZIP1, ARFIP2, STEAP1, MC1R, CCND1, ELP4, KCNK9, ZNF728, HSD17B6, C22orf23,
PKN2, CNKSR3, CPPED1, FAM9C, DLEU1, NIFK, CCDC150, SORD, NAP1L5, CPSF3, LRCH4, GPS2, USP14, KLF15, ZFP64, CLDN3, ATG13, SLC19A1, CNOT6L, ENOX2, RBM48, CHMP1A, CDKL5, MYH9, CDK12,
ACACB, TBC1D19, MMS22L, CDC50A, CHDH, MLLT10, CSNK1D, PAPSS1, UMPS, SUN5, CAVIN2, DCAF12, ITGB3, MRPL15, AMN1, TMEM9, ADRA2C, RBMX, TMEM41A, ARMCX5, ABCA10, LRMDA, NIPAL2, NCLN, UCP3,
OGDHL, C5AR2, ZNF280B, RDH10, SPECC1, EML1, FAM124B, SFT2D3, TFB1M, THAP6, ARF4, DPF1, PRPSAP2, SLC35F2, JAGN1, TMED10, FKRP, CMC1, MRPS34, ZNF785, MLC1, KRAS, KRTAP2-3, CAMK1, KIF21A,
WNT9A, RPS27L, NSMCE4A, CD300LB, SLC15A2, RYR1, PPARD, RNF212, ASL, IRF9, USHBP1, ATRAID, RTCB, ALCAM, TJAP1, BPNT1, KRABD5, RPL37A, ASTN2, OTUD7A, H2AP, ABTB3, RRAGA, RBBP4, ZNF143,
NIF3L1, EPOR, TVP23B, GOSR1, IFT25, CRAT, DPYSL5, TLCD4-RWDD3, TPM1, ZBTB43, TEX2, ZNF724, IGF2BP3, ATP7A, YME1L1, ZNF569, CPSF4, KCTD14, APEX1, RBM6, CMAS, E2F4, TAF1C, CR1, MKRN1,
NOM1, IGFBP7, SCGB2A1, ABCC3, SNPH, ORC4, CYRIB, SMARCC1, PPFIA4, SLC39A3, CLDN2, RNF10, FAM91A1, CFD, TBKBP1, MATR3, PTPN13, MAPDA, DEK, SARNP, BORCS5, FAM53C, ASPNAT, DLX5, FBXO3,
TMC7, CIDEB, RAB2B, PPFIA3, SOX12, CAPN11, PURA, NOP56, CREBBP, ZNF10, GLRX5, ERVW-1, ACVR1C, FANCB, ZUP1, TRIM59, NUTM1, SAMD4A, KLF11, TEX36, CPT2, PPP2R5D, RHBDL1, TESPA1, ZNF213,
GGA3, JDP2, ZNF593, MEA1, CDC26, HEXIM1, RNASE11, OR6C4, GBP3, PSMD10, PEG10, GLRX, UBE3A, SMPD4, PLAAT4, CDC14B, CUL4A, ANKIB1, ZFC3H1, ZNF713, PLEKHG2, CNKSR1, UBL7, BHLHE40, DOCK8-AS1,
TMEM184B, ZEB1, SLIRP, NAA30, BAG4, BUD13, CAD, ZNF181, SH3KBP1, KIF17, CFAP298, HOXA5, WDR41, NEMF, PRKCSH, TP53INP2, MACF1, TTC34, ECPAS, SLC7A5, PATJ, DBP, B3GNT4, CRIM1, AGPAT3,
MELTF, COL27A1, EPAS1, HBS1L, PNPLA5, METTL25, DHX29, NFIB, GNL1, DDN, GUSB, ICAM2, ALDH3A2, THUMPD3, PLEKHB2, HMGN1, CACNA2D2, FAM222A, WDR43, RNASE2, MAP3K14, MYO19, WDR81, KCTD11, CDCA8,
RSPRY1, RHOBTB2, RBM22, CPNE5, STARD10, ZNF555, COBL, CIZ1, MIX23, GALK2, TMEM183A, RFT1, ID4, GNAS, ATN1, LRRC47, C1orf116, DLEU7, CCDC177, RASA1, SRSF3, UQCC6, MCAM, C1GALT1C1L, ADHFE1,
SERINC4, ZBTB7A, PROB1, TECPR1, BORCS8, B3GNT7, TMX2, DCAF13, METAP1, SLC16A3, ATP6V0E1, SLC4A2, PIGS, OSBPL3, EFTUD2, CFAP96, WNT8B, KRT3, PRRG2, DSCAML1, PIGC, HDDC2, CSNK1A1, RWDD2A, CDK5R2,
MRFAP1L1, LTBP2, LCA5L, INTS5, CYP2U1, G3BP2, FLNB, IGSF9, MAN2B2, SLC35A3, VPS25, COPS7A, BHLHA9, BRME1, CLNK, TIRAP, ZACN, GNG10, TERT, SH3RF3, RDH12, ATP6V1B2, TMEM268, SCAP, EHMT2,
BTNL9, LAMTOR5, DLAT, MUC15, BAHCC1, PRSS46P, RPRM, SGMS1, RASGEF1C, TRAF3IP2, DEFB123, CSNK2B, IRX3, ZFP36L2, TBC1D22A, DNM1, MIGA1, GALNT12, TIPIN, ILF3, PMVK, KLF4, S100A6, NDUFS3, ACAD8,
UBALD1, G2E3, PRRC1, UNCX, VTCN1, NCBP2, CNGA1, AKAP19, UBA5, RABL2B, ARMC9, NR1D2, RGS17, RDH5, TCP1, CRISPLD2, SCAMP2, FZD1, SMIM10L2B, CNPPD1, ZBTB1, GTF2I, PLA2G4F, SAP130, WDR36,
SCG5, TMEM232, ZBED6, CFAP54, MTFR2, RUNX2, ZNF787, KRT23, PRKAG2, TFDP1, OAS3, GATAD2B, CCND2, MED22, MRPL43, TBX18, RBMS2, ZNF462, EIF3F, AK5, NDRG1, TRAJ5, CBARP, R3HCC1, ABHD14B,
DSC1, HPS1, TGFBR2, FARP2, ZSCAN9, ABCA8, TPRKB, SPRYD4, ADAM22, SAYSD1, DEFB1, CST6, SH3GL1, A1BG, TBC1D10C, WDR3, ZNF20, CCNB1, KANSL2, TRPC3, SETD7, DOK2, PON3, UBXN6, RPL10A,
TRIM28, KDR, CEBPA, CARHSP1, COMMD3, MLKL, DGKH, ZNF804B, SGK3, FECH, CHST12, CADPS2, NDUFA9, CPLANE2, CHEK1, ABHD18, DNAH6, ADAMTS10, RBM7, TCEA1, PPP1R14C, AGO3, TRAV14DV4, PPP1R14B, IFIT5,
AP4B1, QTGAL, RAP2A, TRNP1, SLC12A1, EPC1, FANCD2OS, TMIGD3, HARS2, SLC38A12, ZMPSTE24, SPTSSB, GMNC, CD68, TRAT1, LYRM9, LY86, RASSF1, UBE2S, PHLDB3, FSTL4, DYNC1LI2, TOB1, EIF3B, PRPF3,
SEC23IP, NDUFV3, TEX55, NTAQ1, TJP2, BRAP, SUSD3, STAP1, TMEM25, RPA3, SHOX2, CCR2, SLC1A3, HSDL2, KMT5B, LOC400499, NMI, ARHGEF10, TMEM74, ZNF514, MTHFD2L, GNB1, SPEF2, SMO, ACTR6,
PRKCG, USP19, DEPDC5, DAAM1, HEPH, SIGLEC9, YBX2, DNAL1, TRIM13, ZDHHC8, BRCA2, ATCAY, PRRC2A, DDHD1, ARV1, TBC1D12, CCDC121, ACO1, NYAP1, PPP1R15A, PIGBOS1, TLE3, SMIM19, NRBF2, LDLRAD4,
BRCA1, ZNF527, PSMD3, TERF1, ZNF432, NAP1L4, BATF, REPS1, EHD2, ATP13A3, AADAT, ICE2, RNF213, AGBL3, ZBTB17, PLEKHA4, TOR1AIP2, KCNK17, SYNJ2, EFCAB8, RIPK1, IRF2BP2, PKDCC, BAZ2B, RPF1,
HSPA4, PNPO, HTT, PAFAH1B3, KCNJ11, CA3, PLSCR4, GANC, PICK1, TENT5C, LRRC49, ASB3, SNW1, KCNQ2, OXGR1, MRPS10, CCDC125, USP12, RWDD2B, GTF3C6, DUSP14, GLYR1, CCDC59, VWA1, ARHGAP26,
DHX35, ITGB2, YWHAQ, TBC1D8, BCL11A, SPTSSA, MRPL34, NXN, MISP, MYCL, DGKA, INKA1, CBX3, TCF7, CTNNA1, SPSB1, MOK, PROX2, UBE2F, SPOCK2, ZNF365, MRPL54, BLTP3B, DCPS, TEKT2,
CLDN6, ISG20, FN3KRP, GRWD1, PLCXD2, PHACTR4, NAA40, LRRC24, GLO1, PIAS4, MLH1, LTN1, CYB5R1, SHARPIN, MTX3, ACTL8, COMTD1, TBC1D9, SF3A3, AGK, PRPF40B, SLC9C2, MTERF2, TWF2, MPPE1,
KRTAP10-6, MYO1B, ZFAND1, DOLPP1, ARHGAP9, VRK1, OPN4, LDHA, RABGGTA, C17orf58, EPM2A, FDXACB1, CRLF2, KCTD16, SHISA2, PTGES, TBC1D13, TNFAIP3, RRP7A, HES2, EXOSC9, C19orf81, SLC6A4, IL24, LNPK,
QSOX1, BICDL1, NEK7, STAT4, TSSK6, B4GAT1, PTGER2, FOXA1, ZC3H7B, SNX14, RPS10-NUDT3, ANAPC4, RHBDL2, RGS10, LTBP1, DDX21, SAE1, GALNT6, NCDN, THYN1, ODF4, CORO1A, TRA2B, PINK1, TTC16,
NCR3LG1, ZNF443, RXFP1, FOXJ3, TES, RASGRP2, ARNT, SMCR8, C22orf46P, C10orf90, TMSB10, KIF27, RPS10, SEPTIN12, FMNL3, TXNDC11, CACNB2, KAT5, RNF214, RIMS2, FHAD1, PHYKPL, POLH, CAPG, COL4A2,
JUND, ZNF165, SLC35G6, GALNT9, PDE9A, NFIL3, MAML1, PIK3R3, INPP5K, IPO7, OXR1, TRPM2, KAT14, FAM241B, ADM, AVPR1A, DMXL1, CILP, FAM185A, ZNF668, SLC30A5, AUTS2, TRAJ11, TMEM185B, BAMBI,
CHCHD3, BABAM1, HOGA1, DOK3, EXOC6, HECW1, TAF1, LXN, LIN37, BANP, PBXIP1, PHKA2, EIF3E, FAM120B, C14orf119, RECQL4, RHOBTB3, HEYL, VCF2, TOP6BL, PRNP, DRC1, LIPC, PCGF3, ANKRD62,
KIF20B, RDM1, ZNF350, SRF, CALR3, SLCO5A1, DNAJC5, PRDM16, MISFA, ANK3, MYO1E, WNT7A, HERC4, LONP2, MBOAT1, PAIP2, SERPINA3, TTC22, UBP1, NDUFA5, TMEM74B, CDCA4, CIBAR2, LRWD1, SIGMAR1,
IL21, CXorf58, RFNG, BTBD1, LRRFIP1, TMEM238, STX6, ATAD3A, PPIG, ATG14, DRC8, CCDC85B, TNKS2, PYGB, IKBKB, RAB8B, CLIP3, EARS2, SETD5, MANBAL, DLST, CELSR3, SYT3, BMP1, PCDH9,
RGCC, TMPRSS7, SYCE2, KLHL35, ZNF711, KIF18A, TMSB4X, AIFM2, BBS1, ALDH2, SEC16B, TBCE, FAAP20, HNRNPR, QSER1, RBAK, TRDV2, ZDHHC17, JMJD1C, COA3, NIN, COMMD9, FANCD2, DRAM1, WASHC3,
ROR2, RPL10, MSANTD4, HAVCR1, PPM1F, C4orf17, AK2, RAB43, ATP13A2, EYA1, KIFBP, SMAD2, MTARC1, PLP2, SPEF1, RABIF, DEPDC1, MNDA, SERPINF1, SOX8, ZC2HC1A, PEAK3, FAR1, EFNB1, ARGLU1,
GALE, TBC1D17, BCR, VCAM1, ARL6IP5, RNF207, VPS72, SAMD9, ELAPOR2, MBD6, SLITRK4, TMEM202, CFAP77, ITSN1, TFG, ADCY9, SETD1B, ZBED3, VASH1, GPRC5A, ART3, ZNF511-PRAP1, SMAD3, BRICD5, CXCL3,
HDHD5, CAGE1, DISP3, IQANK1, FAM217B, RNF225, FLVCR1, TIMP3, FSAF1, GJC1, CENPP, TRIM16, SNAP23, CBFB, GATD1, LRRC8A, VPS13B, OR8G1, PYURF, LCE1F, RAB35, CPSF2, TOR1A, SPNS3, GLIS2,
IL6R, MRPL58, SDHD, ST6GALNAC2, AGAP1, DLX1, ZNF276, SPAG8, FAM151B, QNG1, SIRPA, MARK3, PSKH2, OTUD3, SLC35D1, SELENOP, CNN1, DEFB121, ITK, BCL2L15, SENP3-EIF4A1, MAIP1, KYAT3, NSMCE1, PLEKHO1,
ARL13B, ELL2, PLEKHH1, ZIC2, SGF29, CDK3, FABP3, TREH, TMED7, VAV1, ZW10, RMI2, SIPA1, POR, TIA1, RMI1, TMEM267, THUMPD1, IRAK2, MXD3, HDAC1, APBB1, SIL1, RTCA, NIPA2,
INHBE, SLC9C1, COASY, CEP290, ZNF518A, KAT7, MAP1A, FCSK, GOPC, TRIB1, FRRS1, ZNF613, LMO2, SAMD8, STK32B, HOXA13, CDH11, RAB22A, BOC, S100A16, BCL2L13, DDX49, RPL5, PLA2R1, RILPL2,
ARHGEF19, CLEC4G, SRA1, PRKCI, ANGPTL1, SUPT20H, MRGBP, CS, CREBZF, MYOF, SEZ6, TEX22, LMNB1, NELFA, VPS37B, NUDT9, DYNC2I2, POFUT4, SLC7A8, STIL, AKT2, STYK1, PPT1, PTPRC, SEC24D,
CHM, APLF, CSF3R, MAP4, CLDN16, ZNF532, GSPT1, RFK, AHI1, HERC3, EIF2B5, B3GALT4, NR0B2, SLC26A4, RFX8, ASRGL1, STOX1, REDIC1, CLK3, TNFSF12, AAMDC, TRPM3, KLF5, MAP7D1, SHOC1,
CDKL4, SAPCD2, VAC14, SMCO4, DBF4, ERLN, NKX3-1, RETREG3, GPR3, EYA3, EPHB3, PHLDB1, TRAF4, KIF26B, EXOC7, IL31RA, PPM1J, NCSTN, TPM4, KNDC1, MCFD2, ZNF780B, APEX2, BDP1, CDT1,
MUL1, TRAV3, PRR15, FHL3, LPCAT1, SLC2A1, CWC25, FYRD1, STT3A, KRT8, AP1M1, TASP1, NBL1, ZNF211, MANBA, STRA6, TMT1A, RARS2, GTPBP1, PRICKLE4, SEPTIN8, SEC22B, ING1, AKAP8, CCNA2,
SORCS2, SENP2, SYNE4, POLM, BEX3, SLC24A2, CATSPERQ, LUC7L3, ARL15, TPD52, CDK6, ZFX, CDKN1B, BRWD1, MTCL3, HEPN1, SEMA4D, CDC42EP3, KCMF1, PROK2, EPB42, TBK1, YIF1B, CAVIN1, NAALADL2,
TNFRSF12A, LETM1, SLC35A4, GIMD1, DDX24, OR51J1, RNF138, GPCPD1, RSBN1L, PPP1CB, CDK5R1, COQ10B, RPS14, GYPB, GAS6, EBF4, ESF1, SLC66A2, LRRFIP2, KDELR1, SLC71A3P, GATD3B, SIVA1, RTL8B, ITGAL,
GBP4, KLLN, ZNF445, NAA10, GRID2IP, SMIM22, S100A13, IARS1, MYO5A, STIM1, TSLIG2, ENY2, PLA2G12A, DHX38, RBM33, TMEM145, ZNF805, NDUFC1, KDF1, NUP133, KCNB1, ABL1, MIA-RAB4B, VPS35L, PAK2,
PKIG, TYW2, PEX11G, PKM, IPPK, BTBD18, APOC1, HECTD3, IFI6, WDR70, EVI5L, SLC66A3, SYT1, IGF2, GPBAR1, DCAF5, ORMDL1, PFAS, BIRC3, TYMP, SSH1, PRMT1, GDF11, POLR3E, SP110,
FAM120A, COA5, MYO18A, ZBTB25, DNAAF9, KCNN2, DDX42, ZNF493, LINC02961, NHERF1, VMAC, SIX4, STX10, RFC5, ARID1B, RMC1, LY96, CENPE, KYAT1, NPAS1, CHST7, STYX, METTL1, TRAPPC2B, ENO3,
TTLL5, F2RL3, TRPM7, RBBP9, PRELID3A, CAPZB, INKA2, SENP3, GABRE, OCSTAMP, SRSF9, BLTP2, ANKRD12, MYL12B, ZNF816, NTNG1, BMPER, CPAP, CCDC34, SLCO4C1, MRPL36, SERPINB5, GABRQ, JMJD4, ADGRB3,
M6PR, MPHOSPH6, L2HGDH, SIPA1L1, CALCRL, SESTD1, TTC33, COX16, SLFN12L, IL6ST, GOLPH3L, DNAJC1, ZSCAN20, ICA1, PSMD4, RAET1L, KRT86, PNPLA4, MFSD12, WASHC2C, LRRC27, DOCK11, BNIP3, NDRG2, HK1,
POLR1H, NSMF, NEDD4, ARHGEF39, CRLF3, TPI1, CEP112, KHNYN, KIAA1549, ZNF430, MVK, SRRM5, TMEM156, NOL8, CD40, CCDC28B, NSUN6, CCNL1, DEPDC7, CRYGS, POT1, COTL1, IER3, EOLA1, CYP2W1,
ECHS1, SLC25A6, ZNF641, RPL35A, SLC38A7, PSAT1, CCDC77, RAN, GOT1, NBPF19, TBCA, ADGRE2, CLIP2, HERPUD1, FOXS1, EXOSC6, IDH2, EXO5, ADCY3, TMEM181, ERICH5, SPTAN1, RUMY4, MYLK, KRTAP21-3,
PAPOLG, PMEPA1, TENT5B, RNF26, IL17B, TPM3, DCT, MOCS2, LRCH1, ERCC5, NRN1L, GDAP2, FLYWCH1, GCHFR, RBM15B, IRF6, RERGL, COLQ, CCPG1, DCLRE1A, GUCD1, GPR39, GPHRA, SHCBP1, SPTBN4,
MAEA, RELT, SLC9A6, VTN, PHETA2, SYNRG, SLC15A3, SNURF, RAPH1, SLC37A1, ZNF491, EEF2, TTC7B, LIN28A, POLR3H, TLR10, FUBP1, ACAA2, CDC42BPA, BPNT2, CACNB4, MTMR14, SGO2, RUBCNL, CERS6,
RUNX1, FPGT, CCNQ, PTPN18, KLHDC7A, MRPL2, RAB11FIP5, CNOT8, AKT1S1, B4GALT4, FBXO22, SDF2, SLC27A6, COLGALT1, HYOU1, PMIS2, FAIM, EID2, PITPNM3, KANTR, SNRPE, KDM1A, KAT2B, GALC, H2BC12,
BATF2, ASPM, SRP14, MRPS30, OGT, SIX1, PAM16, NCK2, RTL5, USPL1, PLD6, NAXE, CSNK1G2, KATNAL2, POFUT1, YES1, CD84, TEAD4, NDUFA2, ASH2L, PDE4B, OAS2, NCF2, APP, VIPAS39,
SAC3D1, AXIN1, POP5, HS3ST1, C1orf174, CCDC170, DCAF11, MAT2A, ZBTB42, UTP20, WBP1, TMTC2, TBXAS1, AGPAT5, PDX1, KHDC4, UTP25, CCNE1, MAFA, TRMT112, CES3, PRPF39, GART, RCHY1, SCNN1G,
ZNF417, RMND5B, BTBD16, TCF7L1, ARHGEF10L, CHD5, H2AC7, PAPOLA, U2AF1, TKFC, PTPRS, REN, RELN, RILPL1, ABCD2, RGS16, ANK2, ERLIN1, ZNFX1, UTP14C, COA4, PTP4A1, PSMC3IP, P4HTM, ZMYM4,
CIAO2A, ANKK1, OR2AT4, ARHGAP30, SLC25A4, ABCG2, CABP1, PRRT3, MBTPS2, ZNF558, SCN4B, MC5R, TFPI, MICOS10-NBL1, SCLT1, CCDC144NL, PDP1, UBOX5, DFFA, GPN1, CGGBP1, ERFE, ITSN2, FAM219A, LPIN2,
AFAP1L1, AIFM1, FERMT2, UNC5CL, C17orf113, NRCAM, SIGLEC8, S1PR4, COQ8B, COL13A1, CRYGA, CSRP3, ACOX2, KLHL7, TAF10, COL6A1, RAPGEFL1, ZKSCAN3, CSNK1G1, S1PR3, GNAT1, SLC2A10, HPS5, THBS3, MAZ,
CCNYL1, CCDC24, GSTO2, PDGFD, TUBG2, HNRNPAB, CD34, ZNF467, TXNDC5, PAQR3, PDHB, GALNT18, ALG2, GPR180, SETDB2, OMP, NKAIN1, TRAV9-2, EPHX1, PNPT1, GRINA, ACSL4, ZNF219, CCAR2, EFHC1,
MPP3, MFSD11, CSKMT, MSRB1, TMEM105, POLD2, ZNF773, UGGT2, RRM1, CEP97, FAM177A1, NHLRC1, ZNF343, FRMD5, PITPNC1, LGI1, SET, MITF, DYDC1, TLCD1, CD69, SLC36A4, CTSB, ACTN3, CHST14,
PLRG1, IL12B, SINHCAF, SGSM1, KLHDC4, KCND1, UBE4B, MFN1, NLGN1, NOL6, TMEM200B, POLR3D, RBM14, GLI2, TMEM219, SACK1F, TRIM36, IDH3A, PTPRA, STK25, PUS10, FARSA, ZNF418, METRNL, SYSRN,
KLF13, MOGS, POFUT2, SPTA1, GVQW3, SLC5A6, MGAT2, HINT2, YTHDC2, RAB2A, RPL30, PIK3R4, RGS19, JAK1, CACNA1G, PACSIN2, OVOL2, PSMD12, SPAG4, NMT1, LDAH, PPM1H, RHBDD3, DRC9, TRAJ2,
CANT1, SNX29, CILP2, INTS6, DOCK8, TCTN1, GSK3B, ERG28, WIPF1, RBFA, MAB21L4, ITPRIPL1, NCAPH2, ACTL7A, ZNF14, DIAPH2, ARIH1, RPS6KL1, B3GALNT1, CARNMT1, RTEL1-TNFRSF6B, LAPTM5, PPAN, ITPRID2, SOCS1,
TRAJ57, HTR3A, CPNE2, KAT6B, ZNF510, H2AC14, CYTH2, GABPB1, RALB, CORO7, SLC22A31, RASL12, SLC44A1, NAA50, OLR1, C11orf71, MS4A2, PGS1, STK16, TMED8, GHITM, PALS1, RFXANK, PRUNE1, PMM1,
CYTH3, AP4M1, LPAR6, ANXA11, MRTFB, TMEM185A, RBM25, DOCK9, MLANA, TTC39B, GALNT7, TXNIP, HEXIM2, NPTN, TRAJ46, CTF1, RNF170, BIVM, FAM32A, ARF5, STK36, INO80B-WBP1, ZNF689, TLCD3A, DIO2,
NFE2L1, REXO2, FAM124A, POU2AF1, TP73, MSLNL, PPP1CC, PMS1, TLE2, KIAA0040, LAGE3, TEP1, ACVR2B, SENP1, SEC14L4, IFNLR1, DHX30, DNM3, TAF5L, HSPA8, KRTAP2-4, LRRC39, MSH5, SCD5, MRPS28,
M1AP, WDR86, DDX3X, SBF2, CKAP4, C11orf86, SMARCC2, RAD51D, ATP5F1D, MUSTN1, SMAD6, S100A12, WDFY1, COL6A2, SAMD5, EXTL3, CLIC1, CTBP2, OXSM, GAPT, HECW2, LMX1B, IGKC, INCENP, IFNGR1,
BPHL, CIAO1, TFAP4, DPY19L4, PARG, SCO2, ALKBH6, PALD1, OSGIN1, SLC39A11, TFDP2, TIMM8A, CDK10, LITAF, CDC42, TRIM35, DDX56, NPFF, PDZD2, CHST11, SLC5A1, CUL7, ZNF557, PROCA1, TM7SF2,
OTUD7B, PTGS1, METTL26, SELENOF, NKIRAS2, YIPF7, TFB2M, FKBP3, TRIM37, UBAP2, GRAMD4, ISLR2, SPAG16, LENEP, CD109, DAPL1, ABRAXAS1, C8orf76, ZNF718, NDUFAF1, TANC1, OR4M1, PAK1, LDHC, ID1,
LRP12, ZNF268, HECTD1, ZNF800, SLFN11, VGF, CD200R1, TEX15, KCNA6, CAMK2B, TRAJ19, RRN3, EIF2B2, KRCC1, ADAT3, AMDHD1, PNMA1, TXNDC12, SYT5, KLHDC9, ZNF560, ZNF548, MOGAT3, SLC25A22, PPWD1,
NHERF2, ABHD1, CETN3, TSLP, PTER, CCDC85A, KRT79, TP53, HEG1, THG1L, FBXO28, VSNL1, MIOS, CDKN3, PTGR2, MAGEB2, DIXDC1, POP1, CDKN2B, NPIPB8, UBE2F-SCLY, KLF1, CGB7, BIRC5, ZMYM3,
UCK2, CCN5, DYNC1LI1, TNFSF18, RFX2, CD79B, HS3ST5, DENND3, ADAMTSL5, UBE2R2, UPK3BL1, ASB2, ANKRD13B, CCDC157, CCDC38, IPO5, H2BC5, DCDC2, CCSER1, MLH3, SLC25A11, HM13, CSTA, TMEM44, IRAK3,
GPC2, HCN2, MSL2, SNRPD2, PRR15L, PIK3R1, GRIK4, AGPAT2, TIMM50, SAFB, POMP, AK7, MALT1, TMEM167B, FAM171A2, USP46, ANXA5, CCDC192, COG8, NUDT3, NOP16, MYB, TWNK, KISS1R, RXRA,
ASF1A, NEFH, TXNL1, DNAAF8, DNAJC3, SGPP1, ETFDH, MRPL10, ZDHHC1, TNRC6A, THUMPD2, WDR19, BPIFC, BTN2A2, PCBP2, GP5, TSHR, GLS, IL17D, EOGT, LYPLA1, NEUROG3, VPS18, DYRK1A, WWC3,
NPM3, LRRC53, FUT6, PLAGL1, CRIPAK, SHQ1, SBK2, CDON, CRY2, EIF2B3, HOXA4, BLTP1, SLC25A5, VCP, VWDE, SNRPB2, SKP2, CCDC191, SPNS2, MPDU1, TRIP11, POU5F1B, SRCIN1, CACNA1F, TRGJP2,
EMX1, UBA1, IGFBP2, PRTFDC1, WDR48, LDAF1, NTRK1, CACNA1D, ANAPC1, ITM2B, RECQL, SNX30, BLZF1, FEZ2, RPSA, PRELID1, SEC61A1, BCAS3, DNAJC14, RPS6KA3, RAPGEF6, GNPTG, KBTBD6, TMEM161A, HAUS4,
XPA, GGNBP2, CDNF, DENR, PLA1A, PLK2, HNMT, PARS2, FAM47E, ZNF646, POU4F1, FAM114A1, MOB3B, NOL12, PICALM, ATG4D, TPR, SMARCD1, ABHD17A, CLASP1, NQO2, TAF6L, PAXIP1, CYP2E1, ZNF701,
ITGBL1, JADE3, HPCAL1, AKNAD1, CD70, PLK4, SIGLECL1, XK, JMJD7, TNNI2, NHLRC2, PSMC5, PNRC2, PDK3, HNRNPA1, ZWINT, FNDC10, CDCA7L, PPP1R36, TMEM117, HBP1, KRTDAP, CLCN5, DND1, MAP1LC3B2,
IL2RB, FTO, MAT1A, PGAM1, SPTLC3, CDK16, ZNF526, MOV10, SSR3, TRERF1, TXNL4A, C8G, IREB2, CD247, EEF1AKMT4-ECE2, MAP3K1, TBP, ZNF771, MZT2A, ERP29, TNFRSF6B, CX3CR1, IGFLR1, RCBTB2, NPDC1,
PROX1, ZNF706, EHMT1, VDAC2, GDE1, PRXL2B, PASK, PRELID3B, FCHO2, ZBTB18, RGL4, E2F5, IGF2BP2, RABGAP1, SLC45A4, NUGGC, CD44, FBF1, TK1, MRPL12, LCLAT1, RGP1, PSPC1, TRAJ47, CCL7,
RPP14, SCNM1, TCN1, BZW1, PDZD4, RPL39, ARMCX4, SMIM1, CDCA5, SPAG17, ADPRH, MYL6B, PIR, ZCCHC4, GSTM2, MARCHF6, LOC645967, TEX10, ECHDC1, XYLB, RGS6, KCTD5, GNL2, ARHGAP45, QSOX2,
MAN1A1, NME9, ST13, SCNN1A, QPCT, ZNF683, NUMB, ALDH4A1, CPOX, TONSL, GJB2, DCAF10, CENATAC, ZBTB8B, ARSI, DERL1, MELK, ZNF835, ABHD4, PRKACB, KLHL3, MT1F, SPR, TMEM223, PPP2R2D,
CLRN3, BCAR1, NMNAT1, PUM3, LARS1, ARHGAP27, ARGFX, CIMIP2C, GATA6, TSPYL4, NUBP1, H2BC21, TSR1, ALG1L2, IDS, SMIM20, PCNX3, CYP2R1, CMBL, UXS1, RHBDL3, TRPT1, MECOM, REX1BD, PML,
GSTO1, TRIM46, SMIM10L1, SIGIRR, WDTC1, SNX16, MBLAC1, CAMTA1, CHIC1, KLHL4, ZNF483, ALYREF, EPHA4, TUT1, RFTN1, BCL2, SFT2D2, NANOS2, ROS1, MARCHF4, HYCC2, MAP3K6, PRDM2, NCBP3, PPP2CB,
PLPP6, ABCA2, ASB7, HSDL1, GABPA, IGSF22, LSM10, UQCRH, ATOSB, ABCC10, NBPF26, CSF2RB, DDX50, SLC25A38, LRRC17, EPB41L3, FBXO11, CDC42EP4, CELA2A, PALM3, CPN2, NKD1, PHPT1, GRPR, RUSF1,
NUDT4B, MAGI2, DAP3, PFDN6, WFDC13, DRC12, LRRC71, HR, THNSL1, DBF4B, MAGOHB, METTL25B, RETREG2, RSPO2, PTCH1, CARM1, RAB15, AATF, COPS3, TCHP, ABHD17B, CACHD1, LOXHD1, METRN, NPHS1,
APOC2, ERLEC1, PEDS1-UBE2V1, PJVK, POLR2M, OCEL1, BFSP2, LRAT, KCNN4, SYNGR1, GGN, CGNL1, NARF, ZNF267, SEMA6C, OR10J1, PERM1, CAPZA1, GMPR, FGF9, CD163L1, MPV17L, FLAD1, ITGA9, RPL7A,
GAPDH, GYS1, MX1, ZNF318, TEDC2, CCDC106, CCP110, TSTD1, HS2ST1, SF3B3, DNAJB4, BFAR, RCOR2, NUDT16L1, SATB1, RP2, SH3GLB1, CDC27, KDM5C, ANGEL2, FKBP5, ITPKA, FGF18, UAP1, ZC3H11A,
MEN1, CARD9, ZNF566, MEIKIN, TRMT2B, PTPN12, LCE3A, GORAB, MILR1, RCAN1, ZNF585B, KRTAP4-5, HAPLN1, CERS4, ZNF135, ASAP1, VCF1, ST6GALNAC4, ZC3H3, BRAF, DLX2, CCDC50, COX6A1, NHSL3, CCNT2,
GSDMA, ADORA2A, MRPS25, KHK, AKAP9, PER3, MTSS1, CXorf65, CSK, CUX1, UBAP2L, VRK2, FAM89A, TIPARP, TMEM107, PTPN11, RASAL2, MED14, RAD9B, ALAS1, CXCR1, SFMBT1, HACD4, TCAF1, GALT,
HIVEP1, ZCCHC17, SKAP2, DNAJC25-GNG10, USP11, ZNF75A, DRAXIN, CXCR6, SORBS3, SSH3, SLC15A1, EFCAB6, IQCN, APPBP2, BRAT1, RNASEH2B, CENPQ, NRF1, SUV39H2, CSNK1E, NENF, GLT8D1, ANKRD63, PGM3, CRTC2,
FFAR2, RTL8C, AIRIM, ZNF549, DHTKD1, KAT8, MAP7D3, SMARCAD1, HPSE2, TMEM9B, MIER1, STOM, FAAH, NME3, NOP53, TNFRSF18, SDHAF3, ZNF398, WDPCP, ATG4B, EBAG9, IBTK, HSD17B12, FNIP2, DMGDH,
PEX5L, SSC5D, GRN, TGM6, RAB19, PGRMC2, GSTZ1, ATXN1, NHS, SAR1A, AKAP3, ELOVL2, HMGCS1, ARL6IP1, PPP1R9B, ZDHHC7, PRSS12, TATDN1, NELFCD, APIP, CCDC88A, DTNBP1, TICRR, NEBL, DCTN4,
B4GALT1, HIPK1, UCN, AGRN, ATG2A, KMT5A, DCBLD2, TLX3, CIAO3, PDE4D, CDR2, EIF3K, CHMP5, TGM5, HNRNPA0, C19orf38, HS6ST1, WASF1, CLMP, USP50, MCOLN3, CYB5R2, PLPP7, NMRAL1, MCUB,
TPD52L1, P3H1, ABCB10, PCMT1, BRD3OS, CECR2, CRPPA, RBM4, TRGV5, SLC67A2, DMAC2, DIP2A, HMOX2, WAC, LTA4H, TBCB, H2AX, ZNF234, TNRC18, HTR1D, PRCP, CLEC19A, GET1, RBM41, DGAT2,
FAM81A, ZNF556, CDCA7, ZNF346, SPHK2, CTDSP2, PCBP4, LCOR, FBXO5, KMT2A, ZBTB49, SMIM10, TIPRL, HHIP, CEBPB, DDX60L, ZBTB44, EIF2B4, SCN1B, FAM221B, FUT2, DNAJA1, PRDX6, SP3, RDH13,
PEX2, RCN1, ADAMTS7, FGF2, XPO4, SPIN2B, FLACC1, SLC24A1, MEFV, SLC25A44, MED23, ADIPOR1, IGFBP5, DNAJB9, FNBP4, PDLIM7, FURIN, CNTRL, VPS26C, CSNK2A2, DEFB116, AKR1A1, FBXO8, DAP, ZNF7,
PRDM4, LEF1, ATOX1, GCNT2, CLCN6, ZNF320, YIF1A, CCNG2, LEPROT, ZNHIT3, SMYD2, MAEL, TTC17, GEM, GLB1L, TTF2, LSM2, POLR2B, CCDC188, SH3YL1, HMGXB4, USP48, TGFB1I1, PRKCH, KCNIP2,
SRRD, NUDT16, NCKIPSD, SPOP, SEMA6B, DTD1, ITGA10, NAT14, LEMD3, DECR2, ZNF124, CALCOCO1, GPR148, HSPB3, ATP6AP1L, APOBR, GEMIN8, SNF8, TCF7L2, SCLY, DRC11L, KLHDC10, ZNF460, LAT2, ZNF579,
INAVA, CHCHD5, GATAD2A, CHD1, GRK3, STK24, ROBO3, PIGA, ZNF385B, SHC2, MCM5, POU3F2, MRPL42, SACK1H, ATP2B1, SETD2, HJURP, ASIC3, EVPL, CCNP, KDM7A, RGS3, RIPK4, TSGA13, ZNF354C,
HECTD4, RIF1, TNNI3K, BLVRA, LHX4, MATCAP2, BBIP1, UBXN2A, HYKK, VPS36, NIBAN2, SCYGR2, CCNI2, SIK2, RUFY2, THOC3, HDAC11, ADAM12, IL12RB1, TJP3, UIMC1, ZNF573, TUBGCP5, H2BC17, UBAC2,
CERS2, PLOD3, FBXL2, COG3, PABIR1, CGAS, GBGT1, SUB1, VMP1, CAMKMT, PRDM15, MKLN1, ZNF776, CELF2, GHR, C8orf74, NCOR2, TMEM150C, TMEM125, LCTL, DNAJC15, SFT2D1, STARD8, ATG9B, ISL1,
SRPRA, PODNL1, C9orf85, GTPBP4, TMEM203, ATP11C, ACADM, RHBDD2, AK4, IFT81, CCNK, FBXW11, CD28, SEM1, SUCNR1, ARHGEF16, TRIM61, MFAP3L, EXT1, RINT1, TMEM115, TRAPPC2L, NBPF1, PATL1, PHF2,
STOML1, MRPS27, PDE4C, TLE4, LIMS1, NFIX, LRTOMT, DDX23, NFAM1, CEP250, HDIP1, ANKRD22, B3GLCT, WNT1, RPUSD4, HCAR3, GJB5, CLEC20A, ATP6AP2, FOS, R3HDM4, PPIL3, IL12A, ITGA6, BCKDHA,
IMPA2, COP1, ZNF585A, MIA3, DRC4, ZFP82, FNBP1L, NPIPB2, IQGAP2, GTF2F1, DACT3, DLGAP4, UBA52, DUSP3, RNF24, TMPRSS11F, ASDURF, ADGRA2, TMEM208, KBTBD7, NPHP1, USP8, CKLF-CMTM1, ADORA2B, SPPL2A,
CGB3, MED13L, LDLRAP1, MDC1, DCAF4, SEH1L, TAOK2, SH3RF1, PAK5, DDX46, IMP4, PALM2AKAP2, NKX2-8, WIZ, GPD2, CFAP68, TEX261, MFAP3, DGUOK, FOSL2, ZNF3, PJA1, LILRA1, MAN2B1, YJU2B,
SNRNP200, RABEPK, MRPS22, PLCD1, HLF, NDUFB4, ATP6V0D2, RAP1B, CTSC, RBBP6, SNAPC2, CEP170B, ARID3C, PLOD1, ZNF487, HORMAD1, AIPL1, SIRT6, RBM26, PAX6, RAPGEF1, TOR1AIP1, RPL21, KCNC3, SHISAL2B,
SAMD12, ANKRD31, TCF25, KCNN3, MYBPHL, ARL2-SNX15, CD1D, ZNF26, TIMM10, RUBCN, DDX20, PARN, FLCN, STIM2, SRP19, CFAP206, CEP85L, CCL4L1, PTGER4, LY6D, MAPK12, CFAP57, MEGF8, MAPK8IP1, NFIA,
PCDHB10, ERI3, QPCTL, GFM1, MEGF9, ZNF738, EXD2, SLC9A3, SSC4D, GCC1, UPF3A, PDCD1, MAML3, FANCA, HMG20B, RNF186, TEX53, LARP4, TMBIM1, SESN1, ZFP91-CNTF, C8orf88, ICAM1, CARD10, FAM76B,
RASSF5, NOTCH2NLA, APOBEC2, CBL, ARL4D, TATDN2, CAST, FBXO27, ARX, DRG1, GLI3, REL, CA14, RAB13, PNP, TMEM101, HP, YARS2, STRN3, USP39, PGP, ZNF112, DLGAP5, ANAPC10, ASPSCR1,
BMP6, KRABD4, IGKV2D-40, LPCAT3, CLEC17A, CHST13, SLC38A9, KDM4D, ABCA13, GGCT, RPUSD2, PRDM5, POMT1, DNAI1, RAB42, CYP1A1, STXBP5L, SAXO5, OSBPL6, PRPF19, SPAG6, ELOB, EXD1, SNX1, KAZALD1,
ZMAT3, OLA1, SNX4, MYPN, KCND2, KMO, PSCA, PTPN21, PMP22, PRPF40A, TUBA1B, ZNF830, LRRC7, AHRR, SPIB, PPP1R10, LAPTM4A, BLOC1S5, ASXL2, NOX5, RFX6, SERAC1, PDSS1, WFS1, TPCN1,
MRPL28, BEST3, RGS14, DIPK1B, RNF7, MARS2, PNLDC1, STARD4, CFI, CSRP2, CHD1L, UBR3, MTMR8, INO80E, KCTD9, LGMN, OLFML2B, PUSL1, FYB1, ZBED4, PDCD2, ARHGAP25, NBEA, DOCK7, PFN1,
C1orf53, RING1, MRPL21, SYCP2L, ZNF114, GABARAPL1, GPR37L1, RUMY1, LILRA2, TSEN54, ERMN, TRAC, WDR1, BMP4, TBATA, HEY2, KCNH2, GINS4, VEGFA, NBPF3, ARHGAP8, PIK3CD, GALNT5, TMCO1, RPS21,
GRIA4, NCOA6, POMK, MTMR6, DNASE1, PLCH1, SCO1, ZNF766, CTNNB1, OXA1L, FZD7, GRM8, TENT5D, COX18, UAP1L1, ISX, BRINP2, SLC7A6OS, KANSL1L, SALL4, INTS1, ARHGEF3, THEM6, GLTPD2, PEBP4,
CNPY4, PGAP2, PRLR, NF1, CCN1, SLC32A1, GPD1L, TNNT1, ZBP1, BRIP1, PRPF6, VWCE, GTF3C2, CHRM4, HTRA1, NDUFAF8, TNIP1, USP30, GOLT1A, XRCC5, ELAVL1, ITGAX, CYP20A1, TMX1, CLPX,
FXR2, CST3, DNAAF11, ARHGAP12, MED26, PYHIN1, STPG1, ST20, IGLV3-12, SACK1B, TRAJ59, PSENEN, SLC8B1, FOXO3, PCSK7, TMIGD2, PEBP1, TRAPPC8, RBM45, SPOPL, IBA57, NEGR1, PAQR9, CAPRIN2, HADHA,
CLIC4, DPM2, SLC43A2, PBDC1, GRIN3B, DHRSX, MEIS1, ZNF263, RBM23, C5orf47, ZBTB24, DAPK1, CHCHD1, ZNF34, SETD9, PIGL, ZNF829, CHPF, ZNF845, USP9X, ACTA2, PLEKHN1, INCA1, BRI3BP, CFL1,
ALPK3, MOB1B, SLC2A5, NICN1, RNF166, FA2H, FGFRL1, RABEP2, IGSF8, TDRD3, ARHGAP40, SCG3, APBA2, CHN1, CDK20, TRBJ2-2P, SLC35F6, IMPACT, ZSCAN25, RIOK3, SPACDR, STIP1, KCNH1, URB2, PSMD1,
BHLHA15, SVOP, COXFA4L2, MRPL22, RABL2A, SH3GL3, LRG1, P2RY1, TMC5, CORO2A, NDUFA6, HSD17B4, MRTFA, ZC4H2, STN1, ELAC2, TRIM33, TBX2, IL13RA1, PCDHGC5, TTPAL, CLUH, ZHX1-C8orf76, TOMM22, CD48,
SCML2, FAHD1, RDH14, PRKAR1A, PRICKLE3, LYRM2, IGSF3, ALG12, NT5C3B, GPX1, SPESP1, GADD45GIP1, GAA, ASF1B, CARD14, BTF3, CCDC194, AAR2, CHML, PRRG4, HAGH, TPMT, TDP2, WDR4, TMEM139,
SPICE1, ESPN, SLC33A1, PLEKHB1, CADM2, RPS3A, TENM3, PRKD2, PIH1D1, TRIM27, SMAD4, AGTPBP1, TERB2, CTTNBP2NL, HDLBP, E2F2, CYB5D1, SERPINH1, KARS1, GPR161, FTCDNL1, CEMIP2, GID4, PHKB, CDADC1,
CCDC57, PROS1, ABCA5, MGMT, ARHGAP22, LIN28B, PSEN2, HSPA14, PEX14, TRAPPC12, IL21R, KLC1, ADAP2, L1CAM, CALCB, LATS2, IGLV3-19, CLPTM1, ARHGAP31, EXOSC10, GRIP2, TCEA3, TRDJ3, L3MBTL3, MARF1,
OTUD4, MAP2K4, UBFD1, DISC1, MARK4, MLEC, PENK, HIBCH, RCN3, TRA2A, SELENOV, RACGAP1, GBP5, MFF, MED12, BET1, PURG, CYB5R4, CCDC18, FAM8A1, WRNIP1, PDCL2, POFUT3, COL23A1, TEX52,
MRPS24, ISOC2, MBD4, C19orf25, CCDC183, ZNF395, SEPTIN2, TNFAIP1, APOC4, TOM1L2, SEC63, ALDH3B1, HSD3B7, ATAT1, FAM3A, TOM1, CDC42EP2, VCPKMT, TCERG1, OLIG2, ZNF326, MFSD6, PALM, ING5, ZNF786,
TAMM41, RPGRIP1, MNAT1, RSF1, RPS28, MEX3D, BARHL1, RANBP3, ARMH4, BEND3, ACSF2, EP300, APOA5, PEX10, ELMO3, PAN3, MRPL39, DIABLO, MSRA, RNF43, ZNF70, CD14, CCNB2, MIF4GD, MAST1,
DIPK2A, SLC4A1AP, USP4, DYSF, TSPO, HPN, TIMM23B, HS6ST3, PHF23, ABCC9, ZNF182, GZMB, CORIN, DNAL4, CNIH4, PRR5-ARHGAP8, HSF2BP, LRRC26, PHTF1, GATA1, MPND, EFCAB7, CEP350, SEMG1, SPATA12,
ACBD7, EMID1, SCARB1, TRIM47, PARP15, PYCR1, RBBP8, AASDH, LGALS12, LINC02914, POLR3G, SLC7A10, PFKFB3, AFAP1, SULT6B1, ZNF707, LARP1B, DMPK, C2CD4C, LINC03043, SFTA2, BBOF1, EPB41L2, ZNF121, DMTF1,
TBCC, MXD1, ARK2N, CCDC66, PRAME, SF3A1, UBE2N, EIPR1, ETNK2, OTX1, FJX1, NDUFB8, TRUB1, MTCH1, PRRT2, LSM6, ZNF257, ABCC1, FAM50A, HDAC5, NUTF2, TMEM37, ZNF16, MTMR9, MC4R,
SPTB, NR1I2, CNBD2, RNF112, MBNL1, VDR, DALRD3, RETSAT, TRAJ45, ZNF703, SH2B3, TMEM8B, TRAJ21, ZNF74, C12orf42, GLT8D2, SYT7, ELOVL3, ANAPC5, CDH3, VWA7, ARID5B, EWSR1, ANKRD1, PLBD1,
ME1, MLPH, APH1B, PIK3R2, TMEM147, RFC2, EXOSC8, CALU, RESF1, EPS8, HDDC3, FAM241A, GNAQ, DYNC1H1, DENND2A, ZCCHC2, SELPLG, BNIP1, RBM5, ST8SIA1, SDHB, PARD6B, JOSD2, BATF3, SNRNP70,
CD58, HOXB6, LOC102724594, TDG, ZNF543, THSD7A, ATP6V1G2-DDX39B, CFAP157, TSN, TMPRSS4, TRIM44, ACY1, RPP21, USP6NL, EHD4, SLC75A1, KRTAP5-10, ACHE, RTL6, CDC123, TIFAB, TGM2, PGPEP1L, ADAMTS4, BOP1,
WDFY4, GPATCH2L, SSBP3, STMP1, ZNF101, ABCG1, EFR3A, CEBPD, TMX4, SHISA8, LRP1, MTCP1, SLC35E2A, PHB2, FANK1, ETV6, NR2F1, SIRAL2, ERP27, RHBDF1, OGFRL1, DDX27, SNRPN, GAL3ST2, RNASEH2C
